ZNF654 (zinc finger protein 654)
Homo sapiens, GTRD 20.06

Method: at least one ChIP-seq meta-cluster of the factor in the promoter, -1000 to +100 bp from the transcription start site

Bound genes (2445):
A2M-AS1, AAAS, AADAT, AATBC, ABCA15P, ABCA2, ABCA4, ABCB1, ABCB6, ABCC12, ABHD12, ABR, ABT1, AC003991.1, AC004054.1, AC004069.1, AC005393.1, AC005519.1, AC005609.4, AC005972.1, AC005972.3, AC006504.7, AC006960.3, AC006974.1, AC007601.2,
AC007922.1, AC007991.3, AC008438.2, AC008522.1, AC009093.2, AC009292.2, AC009320.1, AC009509.2, AC009720.1, AC009779.5, AC009902.3, AC009961.1, AC010319.5, AC010335.1, AC010547.2, AC010761.5, AC010761.6, AC010894.3, AC011005.4, AC011352.1, AC011352.3, AC011374.1, AC012366.1, AC015795.1, AC015813.1,
AC015849.2, AC015967.1, AC016722.3, AC017104.3, AC018761.2, AC020559.1, AC020978.5, AC022098.2, AC022509.4, AC022706.1, AC022784.3, AC023300.1, AC023794.6, AC025277.1, AC025437.4, AC062004.1, AC064807.3, AC068389.2, AC068418.1, AC068672.1, AC073288.2, AC073657.1, AC074286.1, AC078828.1, AC078852.2,
AC079305.1, AC079414.3, AC087222.1, AC087392.5, AC087683.2, AC090791.1, AC090826.2, AC091045.1, AC091062.1, AC092431.1, AC092590.1, AC093248.1, AC093424.1, AC093523.1, AC093904.1, AC099508.1, AC099524.1, AC100778.1, AC103724.3, AC103925.1, AC104640.1, AC104695.4, AC106799.1, AC106874.1, AC108868.2,
AC114803.1, AC118658.1, AC118754.2, AC121761.2, AC121764.1, AC125603.1, AC125613.1, AC126773.6, AC129492.2, AC132872.3, AC133106.1, AC134312.6, AC135050.5, AC135457.1, AC138904.3, AC142472.1, AC233992.1, AC243967.3, AC244517.11, AC245884.8, AC254633.1, ACAD8, ACADVL, ACBD4, ACER3,
ACHE, ACKR3, ACOX2, ACP3, ACSL4, ACSS2, ACTB, ACTN2, ADA, ADAM11, ADAM15, ADAMTS17, ADAMTS7P4, ADAMTSL5, ADD3, ADGRB3, ADGRG7, ADGRL1-AS1, ADGRL2, ADHFE1, ADNP, ADORA2A, ADPGK, ADPGK-AS1, ADRA1B,
ADRA1D, ADRA2A, ADRB3, ADRM1, ADSL, AGAP3, AGO2, AGR2, AHCYL1, AHCYL2, AHRR, AHSA1, AIPL1, AJUBA, AKAP19, AKAP7, AL009181.1, AL021878.2, AL034548.1, AL049597.2, AL078604.2, AL117378.2, AL121890.2, AL121985.1, AL121988.1,
AL132801.1, AL133396.2, AL138899.1, AL139384.2, AL139412.1, AL139807.1, AL161668.1, AL162591.2, AL162595.2, AL353732.1, AL355994.3, AL356859.1, AL357127.1, AL357140.2, AL359182.1, AL359397.1, AL390066.1, AL392046.1, AL442128.2, AL445190.1, AL445490.1, AL513314.1, AL583722.2, AL590867.1, AL591222.1,
AL807740.1, ALAD, ALCAM, ALDH1A2, ALDH1L1, ALDH3B1, ALDOA, ALG1, ALG10, ALG10B, ALG1L9P, ALG3, ALKBH2, ALOX12B, ALOX15, ALPL, AMPD3, ANAPC16, ANGPT1, ANGPTL6, ANK3, ANKRD10, ANKRD11, ANKRD2, ANKRD20A5P,
ANKRD36B, ANKRD53, ANKRD6, ANKS1B, ANTXR1, ANXA2R, AP000757.2, AP001107.3, AP001107.5, AP001160.3, AP001922.6, AP001972.4, AP002358.1, AP002478.2, AP003031.1, AP003064.1, AP003119.3, AP003392.4, AP1G2, AP1S3, AP3M2, AP4E1, APAF1, API5, APIP,
APMAP, AQP6, AQP7, AQR, ARF5, ARFGAP2, ARFRP1, ARG2, ARHGAP12, ARHGAP26, ARHGAP27, ARHGAP40, ARHGEF17, ARHGEF2, ARL14EPL, ARL4A, ARMC12, ARMC6, ARMC7, ARMH3, ARPC1A, ARPC3, ARRB2, ARRDC2, ARSG,
ARTN, ASB15-AS1, ASB5, ASB6, ASF1A, ASF1B, ASGR1, ASIC1, ASNSD1, ASS1P5, ATF7-NPFF, ATG12, ATG16L1, ATG4B, ATG4D, ATG9B, ATL1, ATN1, ATOH8, ATOSA, ATOSB, ATP2B4, ATP2C1, ATP5MC2, ATP6V0A1,
ATP6V0CP3, ATP6V1D, ATP6V1G2, ATP6V1G2-DDX39B, ATP7A, ATP8B1-AS1, ATP8B2, ATP8B3, ATP8B4, ATXN3, ATXN7L2, ATXN7L3B, AUNIP, AURKB, AUTS2, AZGP1P1, AZGP1P2, B4GALT3, B4GALT4, B9D1, BAIAP2L1, BASP1, BASP1-AS1, BAZ2A, BBLNP1,
BBS4, BCAS3, BCAS4, BCL11B, BCL2L1, BCL6B, BCO2, BCRP2, BCYRN1, BDH2, BECN1, BICD2, BICRA, BLVRA, BMP1, BORCS6, BORCS8, BPHL, BPTF, BRAP, BRD9P1, BRF2, BRINP2, BSCL2, BUB1B,
BUD31, C10orf90, C12orf42, C19orf12, C1orf105, C1orf87, C1QBP, C1QTNF1, C1QTNF6, C1R, C1RL, C20orf203, C3orf36, C3orf49, C5AR1, C5orf47, C6orf141, C6orf89, CA11, CA13, CA2, CABIN1, CABP1, CACNA1A, CACNA1H,
CACNA2D4, CACYBP, CADPS2, CALCA, CALHM5, CALM1, CAMK2D, CAMLG, CAPN1, CAPN1-AS1, CAPN9-AS1, CAPS2, CARD19, CARMIL1, CARMIL2, CARS2, CASC11, CASC18, CASC3, CASKIN2, CASP10, CASP8, CASTOR1, CATIP, CATSPER4,
CATSPERG, CBL, CBLN2, CBLN3, CC2D2A, CCDC124, CCDC142, CCDC144A, CCDC144CP, CCDC171, CCDC175, CCDC177, CCDC194, CCDC196, CCDC3, CCDC83, CCDC85A, CCDC88B, CCDC88C, CCDC9B, CCL3-AS1, CCNB3, CCND1, CCNI2, CCNJL,
CCR1, CCR5, CD160, CD300LG, CD72, CD80, CD8A, CDC37, CDC42SE1, CDC6, CDH12, CDH23, CDH24, CDH26, CDK12, CDK14, CDK18, CDK3, CDK4, CDK5RAP2, CDK5RAP3, CDK9, CDKL1, CDKL4, CDS2,
CEBPB, CEBPD, CEMIP, CEP135, CEP162, CEP70, CEP85, CES5A, CFAP20DC-AS1, CFAP251, CFAP276, CFAP299, CFAP46, CFAP65, CFAP68, CFAP74, CFLAR-AS1, CGN, CHCHD10, CHCHD5, CHD1L, CHD9, CHIT1, CHRM1-AS1, CHRNA7,
CHRNE, CHST7, CIB4, CIC, CIDEB, CILK1, CIMIP5, CISTR, CIT, CLASP1, CLCN2, CLDN23, CLEC12B, CLEC16A, CLIP1, CLK2, CLK3, CLMN, CLNS1A, CLPB, CLSTN2, CLU, CLUL1, CMTM3, CNEP1R1,
CNNM2, CNOT10, CNPY1, CNTN2, CNTN3, CNTNAP2, COG1, COIL, COL14A1, COL16A1, COL1A1, COL23A1, COL27A1, COL9A2, COMTD1, COPS3, COPS5, COPS8, COPZ1, COQ10A, COQ2, CORO1A, COX6A1, COX6CP7, COXFA4L3,
CPA3, CPED1, CPNE4, CPT1B, CPVL, CR2, CRABP2, CREB3L1, CREB5, CRELD1, CREM, CRHR1, CROCCP3, CRTAM, CRYBG1, CRYGS, CRYL1, CRYZ, CSGALNACT1, CSH2, CSHL1, CSK, CSMD1, CSMD3, CSNK1G1,
CSPP1, CST9, CT45A10, CT75, CTDSPL, CTNNA3, CTPS2, CUEDC1, CWC25, CXCL12, CYP1B1-AS1, CYP2E1, CYREN, DAB1, DAB2, DAP3, DAZAP1, DBF4, DCBLD2, DCTN1, DCTPP1, DDAH2, DDX11, DDX11L10, DDX11L5,
DDX18, DDX21, DDX23, DDX3P2, DECR1, DENND3, DENR, DGAT1, DGKA, DGKQ, DHPS, DHRS4-AS1, DHX16, DHX8, DIAPH1, DIAPH1-AS1, DIP2B, DIRC3, DIXDC1, DKK1, DLG3, DLL3, DMAC2L, DMAP1, DMKN,
DMTN, DNAAF1, DNAAF3, DNAAF9, DNAH2, DNAH7, DNAJB12, DNAJB13, DNAJC8, DNER, DNM2, DNTTIP2, DOC2A, DOCK2, DOCK6, DOP1A, DPAGT1, DPCD, DPP3, DPYSL3, DRC12, DRC2, DSCAML1, DSEL-AS1, DSN1,
DST, DTWD2, DTX4, DUSP1, DUSP13B, DUSP23, DYNC1I2, DYNC1LI2, DYSF, DZANK1, ECHDC2, ECI1, ECT2, EDAR, EDN1, EEF1A1P45, EFNA3, EFNA4, EFNA4-EFNA3, EFNB1, EFTUD2, EGLN2, EGLN3, EID2, EID2B,
EIF1P4, EIF2AK4, EIF2D, EIF2S1, EIF2S3, EIF3F, EIF4E3, EIF4ENIF1, ELAC2, ELAPOR1, ELAVL1, ELF3, ELK4, ELL, ELL3, ELMO1, ELN, ELOA-AS1, ELP1, EMC1, EML2, EMSY, ENC1, ENGASE, ENPP3,
ENSG00000004866, ENSG00000120341, ENSG00000124593, ENSG00000139323, ENSG00000149557, ENSG00000154874, ENSG00000158169, ENSG00000162840, ENSG00000163156, ENSG00000169093, ENSG00000173366, ENSG00000177418, ENSG00000178734, ENSG00000182621, ENSG00000183674, ENSG00000186369, ENSG00000186854, ENSG00000196295, ENSG00000197536, ENSG00000197943, ENSG00000213228, ENSG00000213310, ENSG00000213644, ENSG00000213904, ENSG00000214106,
ENSG00000214772, ENSG00000215067, ENSG00000215177, ENSG00000215296, ENSG00000216519, ENSG00000216523, ENSG00000216621, ENSG00000220412, ENSG00000223398, ENSG00000223419, ENSG00000223458, ENSG00000223503, ENSG00000223768, ENSG00000224032, ENSG00000224321, ENSG00000224366, ENSG00000225046, ENSG00000225336, ENSG00000225506, ENSG00000225511, ENSG00000225522, ENSG00000225746, ENSG00000225760, ENSG00000225969, ENSG00000226048,
ENSG00000226239, ENSG00000226747, ENSG00000226840, ENSG00000226912, ENSG00000226954, ENSG00000226968, ENSG00000227008, ENSG00000227790, ENSG00000228191, ENSG00000228285, ENSG00000228340, ENSG00000228432, ENSG00000228512, ENSG00000228616, ENSG00000228624, ENSG00000228953, ENSG00000229204, ENSG00000229276, ENSG00000229291, ENSG00000229498, ENSG00000229609, ENSG00000229922, ENSG00000230731, ENSG00000230866, ENSG00000230955,
ENSG00000231150, ENSG00000231207, ENSG00000231547, ENSG00000231991, ENSG00000232202, ENSG00000232909, ENSG00000232983, ENSG00000233081, ENSG00000233720, ENSG00000233825, ENSG00000233860, ENSG00000233975, ENSG00000234233, ENSG00000234279, ENSG00000234336, ENSG00000235021, ENSG00000235237, ENSG00000235371, ENSG00000235910, ENSG00000236307, ENSG00000236352, ENSG00000236527, ENSG00000236711, ENSG00000237092, ENSG00000237126,
ENSG00000237158, ENSG00000237166, ENSG00000237193, ENSG00000237265, ENSG00000237557, ENSG00000237879, ENSG00000237980, ENSG00000238164, ENSG00000238166, ENSG00000238221, ENSG00000238279, ENSG00000238344, ENSG00000239828, ENSG00000239899, ENSG00000239944, ENSG00000240052, ENSG00000241146, ENSG00000242507, ENSG00000244283, ENSG00000244619, ENSG00000244668, ENSG00000245322, ENSG00000245330, ENSG00000245526, ENSG00000245552,
ENSG00000247570, ENSG00000248161, ENSG00000248235, ENSG00000248503, ENSG00000248652, ENSG00000248821, ENSG00000248926, ENSG00000248958, ENSG00000249216, ENSG00000249540, ENSG00000249738, ENSG00000249755, ENSG00000250115, ENSG00000250195, ENSG00000250264, ENSG00000250634, ENSG00000250910, ENSG00000250914, ENSG00000251079, ENSG00000251151, ENSG00000251161, ENSG00000251357, ENSG00000251516, ENSG00000251550, ENSG00000251680,
ENSG00000253445, ENSG00000253549, ENSG00000253605, ENSG00000253677, ENSG00000253771, ENSG00000253821, ENSG00000253865, ENSG00000254042, ENSG00000254363, ENSG00000254699, ENSG00000254854, ENSG00000254893, ENSG00000254929, ENSG00000255054, ENSG00000255093, ENSG00000255267, ENSG00000255533, ENSG00000255790, ENSG00000255900, ENSG00000256164, ENSG00000256594, ENSG00000256826, ENSG00000256950, ENSG00000257767, ENSG00000258230,
ENSG00000258253, ENSG00000258325, ENSG00000258446, ENSG00000258591, ENSG00000258665, ENSG00000258999, ENSG00000259054, ENSG00000259059, ENSG00000259130, ENSG00000259288, ENSG00000259337, ENSG00000259354, ENSG00000259372, ENSG00000259474, ENSG00000259564, ENSG00000260057, ENSG00000260173, ENSG00000260209, ENSG00000260249, ENSG00000260274, ENSG00000260338, ENSG00000260420, ENSG00000260430, ENSG00000260498, ENSG00000260624,
ENSG00000260669, ENSG00000260702, ENSG00000260923, ENSG00000261332, ENSG00000261522, ENSG00000261553, ENSG00000262681, ENSG00000262691, ENSG00000263125, ENSG00000263237, ENSG00000263370, ENSG00000263809, ENSG00000264057, ENSG00000264289, ENSG00000264488, ENSG00000265883, ENSG00000266302, ENSG00000266955, ENSG00000267001, ENSG00000267059, ENSG00000267110, ENSG00000267239, ENSG00000267264, ENSG00000267280, ENSG00000267321,
ENSG00000267325, ENSG00000267396, ENSG00000267618, ENSG00000267760, ENSG00000267986, ENSG00000268061, ENSG00000268858, ENSG00000269118, ENSG00000269954, ENSG00000270549, ENSG00000271192, ENSG00000271269, ENSG00000271298, ENSG00000271443, ENSG00000271495, ENSG00000271538, ENSG00000271849, ENSG00000272081, ENSG00000272259, ENSG00000272282, ENSG00000273049, ENSG00000273179, ENSG00000273189, ENSG00000273297, ENSG00000273674,
ENSG00000273988, ENSG00000274173, ENSG00000274269, ENSG00000274579, ENSG00000274823, ENSG00000275386, ENSG00000275406, ENSG00000276685, ENSG00000276718, ENSG00000276892, ENSG00000277040, ENSG00000278883, ENSG00000278928, ENSG00000278952, ENSG00000279068, ENSG00000279174, ENSG00000279253, ENSG00000279271, ENSG00000279472, ENSG00000279708, ENSG00000279742, ENSG00000279799, ENSG00000279884, ENSG00000279886, ENSG00000279977,
ENSG00000279983, ENSG00000280022, ENSG00000280177, ENSG00000280202, ENSG00000280303, ENSG00000280320, ENSG00000280400, ENSG00000280890, ENSG00000281126, ENSG00000281348, ENSG00000283142, ENSG00000283162, ENSG00000283263, ENTPD2, EPB41L4B, EPHB1, EPHB3, EPHB6, EPPIN, ERCC1, ERI1, ERLIN2, ERMN, ESPL1, ESR2,
ESS2, EXOC3L1, EXOG, EXOSC2, EXTL3, EYA3, EZH1, F5, FAAP20, FAAP24, FABP5P3, FAM133GP, FAM157A, FAM177B, FAM220A, FAM225B, FAM66B, FAM66C, FAM89B, FAR2-AS1, FAT3, FBXL19, FBXL2, FBXO16, FBXO17,
FBXO34, FBXO34-AS1, FCF1P4, FCGRT, FCHO2, FCRL3-AS1, FDXACB1, FEZ2, FGD6, FGF13, FGF18, FGF19, FGF7, FGF8, FHAD1, FHOD3, FIRRE, FITM2, FKBP7, FKBP8, FKRP, FLG-AS1, FLII, FLJ33534, FLRT3,
FLT3LG, FLVCR2, FMNL3, FMO4, FMO5, FNDC5, FNTB, FOXA1, FOXO4, FOXP1, FRMD4B, FRMD7, FRS3, FRYL, FSIP2, FTCD, FUNDC2, FXN, FXYD6, FYN, G2E3, G3BP1, G6PD, GAB1, GABBR1,
GABBR2, GABPB2, GAD1, GADL1, GALNT12, GALNTL5, GAS7, GASK1B, GASK1B-AS1, GATA3, GATA3-AS1, GATAD1, GBA1, GDF5, GDI2, GDPD1, GFI1B, GFM1, GFRA2, GGA1, GGA3, GH1, GHR, GHRHR, GINM1,
GINS4, GIPC1, GIT2, GLG1, GLI1, GLIPR1L1, GLIPR1L2, GLOD5, GLRA2, GLRA3, GLRX3, GLYATL1-AS1, GMIP, GNAI2, GNAS, GNAT1, GNB5, GNPNAT1, GORASP1, GORASP2, GOSR1, GPER1, GPM6A, GPN3, GPNMB,
GPR107, GPR156, GPR160, GPR162, GPR17, GPRC5B, GPX8, GRAMD1A, GRAMD1B, GRAMD1C, GRAMD2B, GRIK4, GRIN2A, GRIN2C, GRIN3A, GRIN3B, GRM8, GRN, GSAP, GSE1, GTPBP1, GXYLT2, GYS1, H2AZ2-DT, H3P32,
H3P41, H3P9, HAGH, HAPLN1, HAPLN2, HAUS7, HAX1, HCG27, HCN1, HCP5, HDAC10, HDAC11, HDGFL3, HEBP2, HERC5, HEXB, HGFAC, HIC1, HIF1AN, HINT3, HM13-IT1, HMG20B, HNRNPLL, HNRNPMP2, HNRNPUL1,
HOMER2, HOMEZ, HOOK2, HOXA10-HOXA9, HOXA13, HOXA5, HOXB5, HOXC10, HOXC5, HROB, HSD11B1L, HSD17B14, HSD3B7, HTD2, HTR1A, HTR1E, IDE, IDUA, IFI35, IFNWP19, IFT22, IFT38, IFT46, IFT74, IGBP1,
IGDCC4, IGFBP3, IGFL4, IGHV1-3, IGHV7-81, IGLV1-36, IGLV1-40, IGLV1-47, IGLV1-51, IGLV3-21, IGLV3-32, IGLV4-69, IGLV6-57, IGLV9-49, IGLVV-66, IGSF9, IKBKB, IL12A, IL12B, IL17RD, IL1RAPL2, IL20, IL34, IL6, IL6R,
IL6ST, IMP3, IMPG1, INHBA, INKA1, INKA2, INPP4B, INPP5K, INSL6, INSR, INTS14, INTS3, INTS7, IPO9, IPO9-AS1, IQGAP1, IREB2, IRF9, ISG20L2, ITFG2-AS1, ITGA1, ITGA3, ITGA5, ITGA9, ITGB2,
ITGB5, ITLN2, ITPR1, JADE1, JAG1, JAKMIP2-AS1, JHY, JUN, KALRN, KANTR, KAT5, KAT8, KATNBL1, KCNB1, KCNH1, KCNH4, KCNIP2, KCNJ2, KCNJ6, KCNQ2, KCP, KCTD14, KHDC1, KHNYN, KIAA0319L,
KIAA0513, KIAA1191P1, KIAA1671, KIFC1, KIFC2, KIFC3, KIRREL3, KLC4, KLHDC9, KLHL22, KMO, KMT2B, KMT2D, KPTN, KRT8, KRTDAP, KSR1, L3MBTL1, LAMA4, LAMC3, LAMTOR5-AS1, LARGE1, LARS1, LBX1-AS1, LCN15,
LCP2, LETMD1, LGI4, LGR6, LIMCH1, LIMD1, LIN28B-AS1, LINC00229, LINC00466, LINC00574, LINC00609, LINC00620, LINC00682, LINC00853, LINC00910, LINC01074, LINC01140, LINC01159, LINC01235, LINC01251, LINC01399, LINC01426, LINC01569, LINC01600, LINC01849,
LINC01864, LINC01902, LINC01923, LINC02029, LINC02032, LINC02068, LINC02093, LINC02118, LINC02168, LINC02172, LINC02236, LINC02268, LINC02274, LINC02324, LINC02352, LINC02366, LINC02371, LINC02372, LINC02453, LINC02454, LINC02458, LINC02522, LINC02552, LINC02615, LINC02684,
LINC02716, LINC02724, LINC02733, LINC02749, LINC02762, LINC02764, LINC02800, LINC02823, LINC02944, LINC02965, LINC03050, LINC03051, LINC03146, LINGO1, LINGO1-AS2, LIPA, LIX1, LMO1, LMTK2, LOC100128770, LOC100506474, LOC100507562, LOC100652758, LOC101927269, LOC101927344,
LOC101927413, LOC101927468, LOC101927822, LOC101927839, LOC101928796, LOC101929488, LOC101929566, LOC101929657, LOC102723971, LOC102724087, LOC105370061, LOC105371240, LOC105371789, LOC105374235, LOC105377329, LOC107984948, LOC124900192, LOC124900316, LOC124900886, LOC124902860, LOC124903031, LOC124904542, LOC124904769, LOC124904890, LOC124905134,
LOC730668, LOX, LPAR1, LPCAT3, LPIN3, LRAT, LRIG2, LRP10, LRP4, LRRC28, LRRC49, LRRC4C, LRRC71, LRRC8C, LRRC9, LRRD1, LRRN3, LRWD1, LSM11, LSM14A, LSM5, LSR, LTB4R2, LTBP1, LTBP3,
LTBP4, LY6G5C, LYSMD3, MAFB, MAML2, MAN2A1, MAN2C1, MANCR, MAP3K5, MAP3K6, MAP4K3, MAP4K3-DT, MAP4K5, MAPK14, MAPKAPK3, MARCHF10, MARCHF7, MARS1, MAST1, MAT2B, MATN1, MB, MBTPS1, MBTPS2, MC3R,
MC5R, MCAM, MCC, MCM10, MCTP1, MDP1, MED13, MED13L, MED21, MED23, MED24, MEF2C, MEGF10, MEGF8, MEIG1, MET, METAP1, Metazoa_SRP, METTL16, METTL5, MFGE8, MGAT4B, MGLL, MGRN1, MIAT,
MICA, MICB, MIF4GD, MIF4GD-DT, MIPEP, MIPEPP3, MIR100HG, MIR1238, MIR1243, MIR1322, MIR193BHG, MIR194-2HG, MIR2113HG, MIR22HG, MIR3162, MIR3185, MIR4300HG, MIR4421, MIR449C, MIR4531, MIR4645, MIR4672, MIR548AQ, MIR567, MIR5708,
MIR6068, MIR638, MIR6781, MIR6815, MIR7153, MIR759, MIR7974, MIR7977, MIR8089, MIR99AHG, MIS18BP1, MITD1, MLF2, MLLT1, MLXIPL, MMP11, MMRN1, MMS19, MND1, MOK, MORF4L2, MOV10L1, MPND, MPP2, MREG,
MRGPRG-AS1, MRO, MRPL11, MRPL17, MRPL34, MRPL38, MRPL39, MRPS11, MRPS12, MRPS27, MRTFA, MS4A6E, MSC-AS1, MTF1, MTFMT, MTFR1, MTHFD1L, MTND4P28, MTND5P30, MTO1, MTUS1, MUCL1, MYCN, MYH9, MYLK,
MYO1D, MYO3B-AS1, MYO7A, MYOF, MYOM3, MZT2A, NADK2, NANS, NAPSA, NAT1, NBN, NBPF25P, NCEH1, NDST3, NDUFA6, NDUFA6-DT, NDUFAB1, NDUFAF6, NDUFC1, NDUFS2, NECTIN1, NECTIN2, NEDD4, NEDD4L, NEK1,
NEK2-DT, NEK5, NEMF, NES, NEURL3, NFE2L2, NFKB2, NFKBIL1, NIBAN3, NIN, NLE1, NLGN1, NLRP12, NME1, NME1-NME2, NMNAT1, NNMT, NOG, NOL11, NOL12, NOL6, NOP10, NOP2, NOTCH2P1, NPAS1,
NPC1, NPDC1, NPR1, NPR3, NPTN-IT1, NPTX1, NPY1R, NQO1-AS1, NR1H3, NR2F1-AS1, NR2F2-AS1, NR6A1, NRAD1, NRAV, NRG4, NRN1L, NRXN1, NRXN2, NRXN3, NSG1, NSG2, NTNG1, NTRK1, NUB1, NUDT3,
NUDT8, NUMA1, NUP205, NUSAP1, NUTM1, OAT, ODAD1, ODR4, OLFM1, OLFM2, OLFML3, OMA1, OPTN, OR1X5P, OR51E2, OSBP2, OSGIN1, OSTM1, OTOP2, OTUD3, OXCT1, OXTR, P2RX5, P4HA1, PAFAH2,
PALM, PANK2, PARAIL, PARL, PARM1, PARP3, PARVB, PAWRP1, PBX1, PCBD2, PCBP1-AS1, PCBP2, PCCA, PCDH1, PCDH10, PCDH15, PCDHA1, PCDHA10, PCDHA3, PCDHA4, PCDHA8, PCDHAC1, PCDHB10, PCDHB11, PCDHB13,
PCDHB14, PCDHB15, PCDHB16, PCDHB18P, PCDHB2, PCDHB3, PCDHB7, PCDHB8, PCDHB9, PCDHGA1, PCDHGA11, PCDHGA2, PCDHGA4, PCDHGA6, PCDHGB1, PCDHGB2, PCDHGB5, PCNA, PCNP, PCNX3, PCOTH, PCP4, PCTP, PDCD6IPP2, PDE5A,
PDE6D, PDE7B-AS1, PDGFRA, PDIA3, PDIA6, PDK2, PDLIM2, PDRG1, PDS5B, PDZD2, PDZD7, PDZD9, PELO, PER2, PEX10, PEX5, PFKL, PGAP2, PGCKA1, PGK1, PHB1, PHF7, PHLPP1, PHOSPHO1, PIGC,
PIK3CA, PIK3R2, PIM1, PIP5KL1, PITPNM1, PITPNM3, PKD2, PLA2G15, PLA2G4D, PLAC9, PLAC9P1, PLCD3, PLCG1, PLEKHG2, PLEKHG4, PLEKHH1, PLEKHJ1, PLK2, PLK3, PLPP3, PLPP6, PLXDC1, PLXNB3, PMFBP1, PMM1,
PMPCB, PNISR, POLD4, POLG2, POLQ, POLR1F, POLR2C, POLR3B, POLR3E, POM121L2, POMK, POMT2, POP4, POP7, POU2F2, POU2F3, POU6F2, PPARD, PPFIBP2, PPIAP63, PPIAP68, PPIB, PPID, PPIL4, PPM1J,
PPP1R21, PPP1R3B, PPP6R2, PPRC1, PPT2, PRAME, PRAME-AS, PRDM16, PRELID3BP5, PREX1, PRICKLE1, PRIM2, PRIMA1, PRKCH, PRKCSH, PRKG1-AS1, PRLR, PRMT1, PRMT3, PRMT5, PRNT, PRO1804, PRPF19, PRPF4, PRPF40B,
PRRC2C, PRRT1, PRSS35, PRSS48, PRSS51, PRUNE1, PSD3, PSG11, PSG4, PSG8, PSKH2, PSMA2P3, PSMB3, PSMC3IP, PSMD1, PSMD13, PSMD14-DT, PSMD3, PSMD6, PSMD9, PSME3, PSMG2, PSORS1C1, PTGR1, PTK6,
PTK7, PTPA, PTPN2, PTPRD, PXN, PXN-AS1, PYROXD1, QDPR, QKI, QSER1, RAB11FIP5, RAB13, RAB26, RAB27A, RAB33B-AS1, RAB37, RAB3IL1, RABAC1, RAC3, RAD1, RAD51D, RAD52, RAD9A, RAMP1, RAPGEF3,
RARS1, RASGRF1, RASGRP2, RASSF5, RAVER2, RBIS, RBL1, RBM17, RBM19, RBM28, RBM45, RBM4B, RBPMS, RCC1, RCC2-AS1, REG4, RELT, REPS1, RERG, RERG-AS1, RERGL, REV1, RFC1, RGL2, RGPD8,
RGS20, RGS22, RGS4, RGS6, RHBDF1, RHOBTB2-AS1, RHOC, RHOF, RIGI, RIN1, RINT1, RMND5A, RN7SKP152, RN7SL382P, RN7SL444P, RN7SL45P, RN7SL564P, RN7SL688P, RN7SL698P, RN7SL736P, RN7SL784P, RN7SL82P, RN7SL93P, RNA5SP158, RNA5SP237,
RNA5SP323, RNA5SP456, RNA5SP474, RNA5SP51, RNASEK, RNASEK-C17orf49, RND1, RND2, RND3, RNF146, RNF150, RNF215, RNF216, RNF216P1, RNF43, RNU1-38P, RNU1-8P, RNU4-15P, RNU4ATAC18P, RNU6-1003P, RNU6-1177P, RNU6-1299P, RNU6-1309P, RNU6-1340P, RNU6-166P,
RNU6-386P, RNU6-409P, RNU6-433P, RNU6-559P, RNU6-678P, RNU6-709P, RNU6-826P, RNU6-847P, RNU6-883P, RNU7-140P, RNU7-194P, RNY1P11, RNY4, ROBO3, ROR1, RORA, RPGR, RPL10A, RPL10P8, RPL18A, RPL21P25, RPL23AP21, RPL23AP5, RPL26, RPL27,
RPL30P9, RPL32, RPL32P27, RPL36, RPL38, RPL39P28, RPL5P11, RPLP0, RPLP0P12, RPLP0P2, RPP14, RPP25L, RPP30, RPS20P17, RPS20P28, RPS20P29, RPS2P46, RPS3A, RPS4X, RPSAP31, RPSAP71, RRAGA, RRN3P1, RRP9, RRS1,
RRS1-DT, RSBN1L, RSPH4A, RSPO2, RTL9, RTN2, RTN4RL1, RUFY4, RYR2, S100A2, SACK1D, SAGE1, SAMD14, SAMD4A, SAP18P1, SARS2, SAT1, SAT1-DT, SATL1, SAXO6, SBNO1, SCAF11, SCAI, SCARA5, SCGB1C1,
SCGB2A1, SCIRT, SCN1A, SCN2A, SCN3A, SCN3B, SCN4B, SCRN2, SCTR-AS1, SDC4, SDCBP2, SDF2L1, SDK2, SEC14L1, SEC31B, SEL1L3, SELENOM, SELL, SEMA3B, SEMA3C, SEMA4B, SEMA5B, SENP3, SERPINA7, SERPINB8,
SERTAD3, SEZ6L, SF3A2, SF3A3, SFMBT2, SFRP4, SGCZ, SGK1, SGPL1, SH2B3, SH2D6, SH3BP1, SH3GL1, SH3GLB1, SH3RF2, SHOC1, SHQ1, SIDT2, SIK2, SIRT4, SLC11A2, SLC12A5-AS1, SLC12A9, SLC14A2, SLC16A3,
SLC18B1, SLC22A11, SLC24A1, SLC25A1, SLC25A36, SLC25A45, SLC25A51, SLC26A6, SLC2A1, SLC2A4, SLC30A5, SLC35B1, SLC36A1, SLC36A3, SLC37A4, SLC39A11, SLC39A3, SLC39A8, SLC47A2, SLC4A5, SLC4A8, SLC4A8-AS1, SLC52A3, SLC60A1, SLC60A2,
SLC60A2-DT, SLC6A1, SLC6A15, SLC7A2-IT1, SLC7A7, SLC9A1, SLC9A4, SLC9A6, SLC9A7, SLCO3A1, SMAD5, SMARCC2, SMARCD2, SMARCD3, SMC4, SMG6, SMG7, SMG7-AS1, SMIM5, SMPD4BP, SMTN, SMYD4, SNHG20, SNORA13, SNORA70J,
SNORA74C-1, SNORD13P3, SNRPA1, SNRPE, SNUPN, SNX10, SNX10-AS1, SNX14, SNX18, SNX19, SOCS2, SOCS3, SOX2-OT, SOX6, SP7, SPAG1, SPAG9, SPART, SPATA20, SPATA24, SPATS2, SPATS2L, SPEF1, SPEF2, SPEG,
SPG11, SPICE1, SPINT2, SPIRE2, SPNS1, SPOCD1, SPOCK1, SPRED1, SPTB, SRGAP1, SSUH2, ST8SIA1, STAG1, STAG1-DT, STAG2, STAM2, STAT4-AS1, STIM1, STK10, STK17A, STK24, STK32B, STK33, STPG1, STRN4,
STUM, STX3, STX4, STX8, STYK1, SUB1, SUDS3, SUFU, SULF2, SUOX, SV2B, SVIL, SYCE2, SYMPK, SYN3, SYNE1, SYNGAP1, SYNPO2L-AS1, SYNPR, SYS1, SYS1-DBNDD2, SYT12, SYT17, SYT9-AS1, SYTL3,
TACC3, TAF15, TAF1C, TAF4, TAFA2, TAMM41, TANK, TAP2, TARID, TAS2R2, TAT-AS1, TBC1D2B, TBC1D3P7, TBC1D4, TBCK, TBX1, TBX6, TCEANC, TCERG1, TCF12, TCF4, TCF7, TCF7L1, TCTN3, TDRD10,
TECPR2, TEDC1, TEKT4, TEN1-CDK3, TENT4A, TENT4B, TEX26-AS2, TEX48, TEX53, TEX55, TFAP2A, TFDP2, TFE3, TFEB, TGFB1, TGM2, THAP10, THBS1, THBS4-AS1, TIGIT, TIMM22, TIMM44, TINF2, TIPE2, TJAP1,
TLCD1, TLDC2, TLE3, TLK2, TLL2, TLR1, TLR3, TLR6, TM4SF18, TMBIM6, TMC4, TMC7, TMC8, TMCC2, TMEM114, TMEM117, TMEM120B, TMEM121, TMEM167B, TMEM178A, TMEM179B, TMEM184B-AS1, TMEM232, TMEM234, TMEM266,
TMEM267, TMEM51, TMEM51-AS1, TMEM65, TMEM74B, TMEM82, TMEM98, TMOD2, TMPO-AS1, TMSB15A, TMSB15B, TMT1B, TMTC1, TMTC2, TNFRSF10B, TNFRSF10C, TNFRSF12A, TNFRSF14, TNFRSF21, TNFRSF8, TNK2, TNNT1, TNNT2, TNRC6C-AS1, TOMM40L,
TOP2A, TOR2A, TP53, TP53I11, TPD52L1, TPD52L2, TPH2, TPI1, TPK1, TPM1, TPM4, TPR, TRAPPC3, TRAV12-2, TRAV13-1, TRAV13-2, TRAV18, TRAV3, TRAV39, TRAV40, TRAV41, TRAV5, TRAV6, TRAV8-6, TRBV13,
TRBV20-1, TRBV8-1, TRBV9, TREML4, TREX2, TRGV1, TRGV5P, TRGV7, TRGV9, TRIB1, TRIB2, TRIM15, TRIM45, TRIP10, TRPC2, TRPC4, TRPM8, TRPV2, TSC22D1, TSEN54, TSFM, TSHR, TSHZ1, TSLIG3C, TSPAN4,
TSPEAR-AS1, TSR2, TTC1, TTC19, TTC21B, TTC24, TTC34, TTC39A, TTL, TTLL1, TUBA4A, TUBB8P1, TWF2, TYRO3, TYSND1, U47924.2, UBA1, UBA5, UBAP1L, UBASH3B, UBE2F, UBE2G1, UBE2L6, UBE2Q1, UBE2V1,
UBE2V1P4, UBE2V1P7, UBE3B, UBE3C, UBE3D, UBR3, UGGT1, UNC119, UNC45A, UNC5CL, UPF1, UQCC1, UQCR11, UQCRB, UQCRB-AS1, UROD, USH1G, USHBP1, USP4, USP44, USP48, USP7, UST, UTP3, UTP4,
UTP6, VARS1, VARS2, VASP, VCF2, VEGFA, VILL, VKORC1, VN1R38P, VPS16, VPS18, VPS35L, VPS36, VPS39, VPS41, VSIG1, VSTM2L, VTA1, VWA7, VXN, WDR17, WDR25, WDR38, WDR73, WDR83,
WDR83OS, WNT2B, WNT8A, WRAP53, XKR4-AS1, XKR9, XPNPEP1, XPR1, XXYLT1, YARS2, YIPF6, YTHDC2, YWHAE, YWHAG, Y_RNA, Z82214.1, Z83839.2, Z95114.4, Z97205.1, Z97653.1, Z98941.1, ZBTB11, ZBTB16, ZBTB20, ZBTB45,
ZC3H15, ZDHHC19, ZDHHC8, ZGPAT, ZGRF1, ZMYND10, ZMYND11, ZNF185, ZNF19, ZNF20, ZNF212, ZNF213, ZNF213-AS1, ZNF219, ZNF221, ZNF25, ZNF25-DT, ZNF268, ZNF274, ZNF282, ZNF3, ZNF329, ZNF34, ZNF341, ZNF343,
ZNF354A, ZNF385A, ZNF474-AS1, ZNF475, ZNF491, ZNF511, ZNF596, ZNF610, ZNF616, ZNF763, ZNF767P, ZNF786, ZNF843, ZNF892, ZNHIT2, ZNRF1, ZSCAN25, ZSCAN31, ZW10, ZYX
